# Solitary Pulmonary Nodule

Organism: Homo sapiens
Source: Harmonizome dataset DisGeNET Gene-Disease Associations
Set type: disease
Association: gene-disease associations curated from genetic association studies
Measurement: genetic association by data aggregation from genome-wide association and other genetic association studies

Genes (23):
- NLRP4 (NLR family pyrin domain containing 4)
- COL2A1 (collagen type II alpha 1 chain)
- RMC1 (regulator of MON1-CCZ1)
- PLA2G10 (phospholipase A2 group X)
- NR0B1 (nuclear receptor subfamily 0 group B member 1)
- PLA2G1B (phospholipase A2 group IB)
- SMN1 (survival of motor neuron 1, telomeric)
- YWHAZ (tyrosine 3-monooxygenase/tryptophan 5-monooxygenase activation protein zeta)
- PLA2G2A (phospholipase A2 group IIA)
- SMUG1 (single-strand-selective monofunctional uracil-DNA glycosylase 1)
- PLB1 (phospholipase B1)
- NQO1 (NAD(P)H quinone dehydrogenase 1)
- ZEB1 (zinc finger E-box binding homeobox 1)
- PMP22 (peripheral myelin protein 22)
- EGFR (epidermal growth factor receptor)
- CCN5 (cellular communication network factor 5)
- MPZ (myelin protein zero)
- RASSF1 (Ras association domain family member 1)
- SMN2 (survival of motor neuron 2, centromeric)
- CD34 (CD34 molecule)
- GDF15 (growth differentiation factor 15)
- RUNX3 (RUNX family transcription factor 3)
- CEACAM5 (CEA cell adhesion molecule 5)

Link: https://www.disgenet.org/browser/0/1/0/C2350019
